Disease: congenital myopathy 27
Species: Xenopus laevis
Database: Alliance of Genome Resources disease annotations
Description: A congenital myopathy characterized by exercise intolerance and early fatigue that has material basis in homozygous or compound heterozygous mutation in the PACSIN3 gene on chromosome 11p11.
Identifier: DOID:0061258
Synonyms: CMYO27
Parent terms: is a autosomal recessive disease; is a congenital myopathy
Evidence codes: IEA electronic annotation

Associated genes (2):
- pacsin3.L (protein kinase C and casein kinase substrate in neurons 3 L homeolog): implicated via orthology, IEA based on PACSIN3 (Hsa)
- pacsin3.S (protein kinase C and casein kinase substrate in neurons 3 S homeolog): implicated via orthology, IEA based on PACSIN3 (Hsa)
